# PMC8123229-peerj-09-11169-s002.docx-0-Down

Organism: Homo sapiens
Source: Enrichr library Rummagene signatures
Set type: gene sets mined from supplementary tables of open-access papers
Resource: https://rummagene.com/

Labelled down (107):
LCK TMEM204 NCALD SBK1 LARGE1 DUSP14 PASK KLRC4 NT5DC1 HPCAL4 DGCR6 GSTM3 CAMK2N1 BCL9L SPOCK2 IL2RB ADGRL1 FEZ1 IFFO2 IL7R ASB13 ITLN2 TC2N CXCR6 SIGIRR
TNFRSF21 ACOT1 AXIN2 DBP CACNA1I CTSW PRSS23 OCIAD2 KLRC2 MAN1C1 GIMAP5 NBL1 GATA3 NELL2 ZAP70 EPHA1 KLRB1 CD86 PLCG1 ADK LEF1 PLA2G7 PDE9A EPHX2 CD5
ALDH1A1 KAT6B CD27 HKDC1 ZNF683 ABCB1 NDRG2 STAT4 ID3 MICOS10-NBL1 IL23A ABLIM1 CCR4 LRRN3 CYP2S1 CXCR3 MAL CAMK2D ITLN1 LMF1 CMKLR1 CARNS1 HOOK1 TNFRSF25 NR3C2
CD40LG LGALS2 FBLN7 TCF7 NRCAM GPM6B SYTL2 ST6GAL1 ACOT2 CAMK4 SPRY2 RORA LY9 RORC CAPN5 FCER1A CD8A POLR3H DGCR6L PPIA CD3D EBAG9 PTPRM GSTM5 PTCH1
CD4 CD6 MMP28 GSTM1 ECI2 EPHA4 EOMES

Study: PMC8123229
